Organism: Homo sapiens
Source: Probes & Drugs

Targets (4):
- CSF1R (colony stimulating factor 1 receptor): inhibitor; biochemical pActivity 8.7
- NTRK2 (neurotrophic receptor tyrosine kinase 2): inhibitor; biochemical pActivity 10.0
- NTRK3 (neurotrophic receptor tyrosine kinase 3): inhibitor; biochemical pActivity 9.3
- NTRK1 (neurotrophic receptor tyrosine kinase 1): inhibitor; biochemical pActivity 9.52; drug target

Compound: GZ-389988
